# neuron projection terminus

Organism: Gallus gallus
Source: Gene Ontology annotations
Aspect: cellular component
Evidence codes: IBA biological aspect of ancestor; IDA direct assay; IEA electronic annotation

The specialized, terminal region of a neuron projection such as an axon or a dendrite.

Genes annotated directly (6):
- SCRG1 (stimulator of chondrogenesis 1): is active in, IBA | located in, IEA
- PIP4K2A (phosphatidylinositol-5-phosphate 4-kinase type 2 alpha): is active in, IEA
- PALM (paralemmin): located in, IDA (part of brain) PMID:9813098
- SLC32A1 (solute carrier family 32 member 1): is active in, IBA | located in, IEA
- AMPH (amphiphysin): located in, IDA (part of brain) PMID:9813098
- GAP43 (growth associated protein 43): located in, IDA (part of brain) PMID:9813098

Genes annotated directly: located in, IEA (7):
BSN, DMD, FLRT1, MACO1, MOB2, PTPN9, SLC1A2

Further genes annotated to more specific terms (42):
- KCNC4 (potassium voltage-gated channel, Shaw-related subfamily, member 4)
- CPLX4 (complexin 4)
- NAPB (NSF attachment protein beta)
- NTS (neurotensin)
- SNCG (synuclein gamma)
- FLRT3 (fibronectin leucine rich transmembrane protein 3)
- KCNA1 (potassium voltage-gated channel subfamily A member 1)
- UNC13A (unc-13 homolog A)
- PRSS12 (serine protease 12)
- SLC1A1 (solute carrier family 1 member 1)
- KCNC1 (potassium voltage-gated channel subfamily C member 1)
- OPHN1 (oligophrenin 1)
- TPBG (trophoblast glycoprotein)
- CRHR2 (corticotropin releasing hormone receptor 2)
- SEPTIN6 (septin 6)
- SLC4A10 (solute carrier family 4 member 10)
- KCNC2 (potassium voltage-gated channel subfamily C member 2)
- CALB1 (calbindin 1)
- CPLX2 (complexin 2)
- KCNAB2 (potassium voltage-gated channel subfamily A regulatory beta subunit 2)
- CPLX3 (complexin 3)
- ROR1 (receptor tyrosine kinase like orphan receptor 1)
- CACNA1B (calcium voltage-gated channel subunit alpha1 B)
- RAB3A (RAB3A, member RAS oncogene family)
- TANC1 (tetratricopeptide repeat, ankyrin repeat and coiled-coil containing 1)
- SLC9A6 (solute carrier family 9 member A6)
- BLOC1S6 (biogenesis of lysosomal organelles complex 1 subunit 6)
- AP3D1 (adaptor related protein complex 3 delta 1 subunit)
- CPLX1 (complexin 1)
- SLC18A3 (solute carrier family 18 member A3)
- CDH8 (cadherin 8)
- LOC769223 (complexin-3-like)
- LOC415414 (unc-13-like)
- MPP4 (membrane palmitoylated protein 4)
- SLC18A2 (solute carrier family 18 member A2)
- NTRK2 (neurotrophic receptor tyrosine kinase 2)
- SNCB (synuclein beta)
- SLC8A2 (solute carrier family 8 member A2)
- COX16 (COX16, cytochrome c oxidase assembly homolog)
- A0A8V0Z2H4
- NRP1 (neuropilin 1)
- A0A8V0Y343

Identifier: GO:0044306
Synonyms: neuron projection terminal; neuron terminal specialization
Parent terms: is a cellular anatomical structure; part of neuron projection
Child terms with annotated genes: axon terminus (42)
